replication fork
Homo sapiens, Harmonizome dataset COMPARTMENTS Text-mining Protein Localization Evidence Scores

The Y-shaped region of a replicating DNA molecule, resulting from the separation of the DNA strands and in which the synthesis of new strands takes place. Also includes associated protein complexes. (Gene Ontology, GO_0005657)

Set type: cellular component
Association: protein-cellular component associations from automated text-mining of biomedical literature
Measurement: association by text-mining

Genes (465):
PCNA, RAD51, CHEK1, RFC1, RFC5, RFC4, RFC3, RFC2, ATM, RAD52, WRN, RPA2, MUS81, TRIM21, ATR, RAD18, MCM7, TOP1, POLH, MCM2, STN1, CLSPN, CDC45, RPA1, REV1,
FEN1, TIPIN, H2AX, XPA, BRCA2, FANCM, FANCD2, DNA2, MRE11, ATRIP, LIG1, ERCC4, CD4, EXO1, TOPBP1, PRIM1, WDHD1, MCM10, SMARCAL1, PRKDC, RAD17, BRCA1, RAD9A, CDC7, TP53,
POLL, BLM, ATAD5, DBF4, SLX4, BRIP1, RAD50, ZNF35, RECQL, TOP3A, MCM4, ERCC1, TIMELESS, RPA3, POLM, EME1, MRC1, RMI1, RECQL4, ERCC5, HUS1, CASK, ERVW-1, TENT4A, HLTF,
SHPRH, MSH2, ZRANB3, DNMT1, REV3L, RO60, DMWD, UNG, MCM8, SSB, CDC6, UBE2V2, FANCI, FAN1, ESCO1, PIF1, XRCC3, SNRNP70, PURB, CCR5, DNMT3B, FAAP24, RPA4, XRCC1, MMUT,
CDK2, SMC5, HLA-DRB1, LIG3, MLH1, NABP2, LIG4, SSBP1, GEN1, SPSB3, DSCC1, UHRF1, XPC, USP1, RECQL5, MMS22L, TECRL, PARP1, PLAT, TICAM2, SETMAR, XRCC2, GINS4, CDH4, IL24,
DHFR, RNASEH1, TONSL, HELB, MCM5, POLB, POLD1, TERT, DNAH8, RMI2, UBE2N, EME2, MDC1, DDX11L8, POLI, DDX11, AICDA, TDP1, GP2, CDK1, ERCC2, TYMS, HSPA4, HELQ, SP100,
HSPG2, SMARCA4, POT1, SPRTN, XRCC6, RAD23B, NSMCE2, UPRT, SMC3, MCAT, CDC25A, SRSF1, RBBP8, CD79A, KRAS, PRIMPOL, CDT1, BCKDHB, CTC1, MCM9, GLB1, GTF2H4, PALB2, MCMBP, STRA13,
RFWD3, TWNK, SMARCA2, DTL, DUT, ACKR1, MCM6, KLK3, SPHAR, RNF4, BCCIP, NEIL1, LMNB2, DDB1, ZBTB38, MSH3, PLOD1, H2AC20, H2AC19, H2AC18, SERTAD3, SLC5A5, CD46, POLD3, CLPX,
DNPH1, RPAIN, SSBP3, KCTD13, RBPMS2, H3-3B, H3-3A, RNASEH2B, HNRNPA1, MCM3, RAD51D, H3-7, GMNN, PRKN, TELO2, CDKN1A, PPAN, DBF4B, EN1, DCLRE1A, TERF1, HOXA13, POLK, ZMIZ2, CDKN2A,
POLA1, FBH1, SLC71A1, PSCA, SPSB4, APOBEC3G, BAZ1B, RAD51C, PRPH, PHRF1, ZNF516, TOP2B, ADH6, ATPAF1, ARPP21, SMC6, ZNF830, SMARCA5, PLK1, CD40LG, TMEM11, SPO11, MTERF3, DEFB127, NPTN,
HLA-DPB1, GPR148, SLX4IP, CENPS, WRNIP1, CD34, POLE, MDM2, ZMIZ1, CD58, CXADR, CDA, FANCL, HLA-DQA1, BCAS2, DLX5, WWOX, EN2, H2AB1, H2AC8, H2AC4, SMG1, RAD9B, DCUN1D1, H2AB2,
SHKBP1, OAS3, ZC3HAV1, WEE1, GPR62, JPT1, CAV2, RETREG1, CYB5R3, NECTIN1, SRC, NABP1, DNMT3A, HRAS, CREB5, IL2, MTERF2, MYO16, CENPB, SMC2, GP5, RNF8, PMS1, HLA-DQB1, MSH6,
H2AC14, H2AJ, H2AC17, H2AC7, H2AC12, H2AC11, GPR75, CCNG1, MACROH2A2, RPAP1, H2AZ2, DDX19B, PLG, WAPL, NUCLEOLIN, MACROH2A1, POLR3GL, KCTD5, SETX, FAM120C, TYR, FANCA, CHAF1A, UIMC1, MCRIP2,
FOS, QPCT, POLG2, HSPBP1, FANCC, MSH4, TREX2, CSF2, ISG15, CENPV, OR13H1, ORC2, FOLH1, NIPBL, SPAG11A, KLHL7, TNF, MUTYH, NOG, RAD21, TXN, H4C4, H4C5, H4C12, H4C2,
H4C11, H4C9, H4C8, H4C3, H4C15, H4C1, H4C14, H4C6, H4C13, H4C16, PDGFB, XPR1, OR10R2, ADA2, UBE2B, UBA7, NECTIN4, PRAMEF6, ZNF365, APEH, CHTF8, SPAG11B, APOBEC3C, TOP2A, RAD51AP1,
HOXC10, KDM4A, SPATA22, MLH3, RNF34, CRLF1, POLE2, HOXC13, CARTPT, USP20, CHST14, SDHAF3, GDE1, PRPF19, FLT3LG, ANXA2, MBD4, IGHV3-30, ORC5, LRIG2, RAD54B, MMP11, TRDMT1, GPANK1, SUB1,
MGME1, TRH, TNFSF10, HNRNPDL, MEX3C, APPBP2, RRH, UBA2, SGK2, CCNB1, HBE1, HFM1, PARP10, GPR132, MYC, BMP4, LDB1, ZNF77, TCTA, A2M, IL17C, SSBP2, FUBP3, SERTAD1, KMT5A,
DTYMK, APEX2, YBX1, BTNL2, HNRNPC, NANS, NEIL2, PRTN3, KLHL12, IFI16, PLRG1, POLN, HAUS3, NBN, PSMD14, NLRP5, CDK7, RLIM, WDR11, PPP4R2, GALK1, TRIM24, HNRNPUL1, RPL23, ATAD3C,
SYCP1, LCT, CALR, RPAP3, C4A, ADAT2, SSNA1, SENP6, PPP1R10, PASK, RPL39, STK39, PML, TPH1, TINF2
